MP:0001454 abnormal cued conditioning behavior
Mus musculus, Enrichr library MGI Mammalian Phenotype 2017

Set type: genes associated with a phenotype

Genes (47):
Add2, Aff2, Amph, App, Atxn1, Camk2a, Cnr1, Creb1, Crem, Ctnna2, Ctnnd2, Drd3, Epha6, Fam20c, Gabrd, Gdi1, Gjd2, Grin2b, Grm5, Gtf2ird1, Jakmip1, Kcnn2, Kl, Limk1, Lynx1,
Lypd1, Fez1, Mapk1, Mapt, Mecp2, Arc, Npas2, Penk, Plat, Prkacb, Prkcb, Ptprg, Rai1, St8sia2, Stx1a, Tbr1, Th, Timp2, Tmod2, Vdac1, Vldlr, Wfs1
